XRN2
Homo sapiens, Harmonizome dataset Pathway Commons Protein-Protein Interactions

5'-3' exoribonuclease 2. This gene shares similarity with the mouse Dhm1 and the yeast dhp1 gene. The yeast gene is involved in homologous recombination and RNA metabolism, such as RNA synthesis and RNA trafficking. Complementation studies show that Dhm1 has a similar function in mouse as dhp1. The function of the human gene has not yet been determined. Transcript variants encoding different isoforms have been noted for this gene; however, their full-length nature is not known. [provided by RefSeq, Jul 2008] (NCBI Entrez Gene Database, 22803)

Link: http://www.ncbi.nlm.nih.gov/gene/22803
Set type: interacting protein
Association: protein-protein associations from low-throughput or high-throughput protein-protein interaction data
Measurement: association by data aggregation

Genes (1912):
LIN28A, PDP1, TENM3, NSUN2, ARF5, GTPBP4, GPC4, PRPH, SNRPC, PARVA, ITPK1, LUC7L2, RPL31, NSF, MRM1, S100A16, KRT24, NUP210, DHX38, ZC3HAV1L, NAP1L4, MDN1, STAU2, TRIM28, LENG9,
HNRNPA1, RBM15, BUD23, RPS20, DDX21, COLGALT1, MED16, DNAJC10, POGZ, USP48, SRSF11, TMEM109, GARS1, CNP, STK33, SYK, CNN3, ACTN1, MARCKSL1, ZC3H15, SMC1A, H1-0, PYGL, USO1, LAS1L,
VDAC2, KIFBP, CPSF3, DARS2, RPS15A, CLPB, WIZ, ETF1, DNM1L, NPLOC4, RPL27A, GSTT1, UNC45A, SART1, RFX1, CDK3, WDFY3, ATRX, DOCK7, ELAVL1, STK10, RBM25, CSTB, RPS6KA6, PCMT1,
ADAR, KHSRP, RGS7, MCCC2, TAF5L, HDAC1, RAMAC, HEXIM1, ACTA2, JCAD, OLA1, KRT85, SMARCE1, DAZAP1, PPP1CC, PKN2, RBBP4, NOP16, RALY, ABCF3, PRKAB1, MTA2, HARS2, ZC3H11A, KLB,
PSMD11, XPO6, BAIAP2, MSH2, FBL, F7, EIF4A2, COPB1, COPA, KLF16, HNRNPLL, PPFIA1, SEC24A, JUP, MRPS23, EHD4, PIK3R2, MRPS10, PRCC, HNRNPH2, MARS1, MARK2, EFTUD2, MSH6, LMNB1,
LGALS7B, GART, SDHA, DGAT2L7P, DHX57, H2AC14, PKN1, SNU13, TNK1, IDS, CDKN2AIP, H2BC7, RARS1, RPL36A, ATRN, SF1, CTPS1, SMARCAL1, NMT1, HNF4A, ZNF510, STRBP, EEF1B2, PIK3CA, PEF1,
PDCD6, SRRM2, TRIM56, DLD, SEPTIN2, H2BC11, MRPS14, LYZ, ACACA, MRPS18B, SLC25A4, TRMT61B, ERAL1, PSMD13, RCN2, CSNK2A1, POF1B, ANAPC1, UBN1, SCYL2, ACLY, IPO5, RBBP6, H2AC6, PTCD1,
BRIX1, CHD7, IMP3, PLOD1, SNRPG, TUBB4B, IQGAP1, ZNF326, COA6, RPS6KA1, H4C6, UPF1, EIF3F, RPL19, RBM10, H2BC21, ABLIM3, RPP30, SRSF2, SLC25A3, MPP2, ARHGEF1, PSMB2, EIF5A, ZNF787,
BYSL, ARHGEF7, CAPRIN1, TF, SMURF2, KIF11, IFI16, DDX3X, ECT2, PRAME, DDX56, ENAH, SSUH2, RPS14, SHMT2, G3BP1, RPL30, HDLBP, CDK12, RPL26, SMC4, ANKRD30B, GRSF1, AKAP1, CRKL,
POLG, ANXA1, WDR5, ANK2, PIP4K2A, CCT3, RBM27, NSRP1, FUS, BMS1, GTF3C4, GSPT1, PRRC2A, ARRB1, SAFB, TUBB1, QPCT, EIF2D, GATAD2A, LARS1, ATG7, TEX10, LSM1, KTN1, RPL7,
SERPINB3, RASAL3, RIF1, PURA, NOP14, USP24, DST, DDX5, RPS13, TRIM25, RPL11, GSK3A, CDK4, CCDC88C, CWF19L2, TSR1, RAD21, RPS11, LMNA, NIPSNAP2, ZC3HC1, RBM3, POLR2B, RBM12B, SFI1,
RARS2, EEFSEC, RNASEH1, RAVER1, PSMB1, SUMO2, PHB1, FNIP1, RBM22, PPP1R12A, TARDBP, ACTBL2, NONO, DHX30, VRK1, INTS1, GAPDH, RPLP0, H2BC15, RNMT, RAB1A, TNIK, CARD10, EIF4B, MAP4K4,
LARP4B, MAGED2, CANX, KRT35, SUGT1, RPS6KA4, PRMT1, SLIRP, RPS7, CCDC86, LSR, NELFCD, EXOC2, FXR1, BCLAF1, VPS36, KLHL12, LANCL1, USP19, STAU1, CUL4B, ABT1, PICALM, LMO7, PRPF8,
EIF2S1, NSMAF, KARS1, SPEN, SNRPF, UTRN, HAT1, C19orf53, GPATCH4, H2BC14, GSN, PRKDC, TOE1, SUPT4H1, UBA52, POLR2I, EIF4A1, WAPL, SNRPD1, EWSR1, CSNK2A2, MRPL16, COPS6, CDC42, WDR77,
C8orf33, NCOA7, RSRC2, KRT6B, MRPS34, TRMT61A, AP1B1, CTSC, LETM2, MCM4, CTNND1, CDSN, AMPD1, CCAR1, RPLP2, MRPL4, NDC80, DDX19A, DDX6, SF3A1, TUBG1, TSLIG3B, SNRPA1, EXOC5, PNPLA6,
UTP3, TIA1, CCT6A, STAG2, EPB41L1, PSMD3, DOK7, NACC1, PIP, ATP5F1B, ARHGEF2, WBP2, H2AC20, MYL6, RFX5, YTHDF3, AGRN, TP53, FAU, ECH1, MED4, PTPRF, RAB33B, DDX39B, TFB2M,
PSMA3, H2BC9, TTBK2, PAN2, PPAN, KRT7, IPO7, HNRNPH3, TLN2, ARG1, CSK, CTSA, ANAPC7, RPL23A, LSM6, RPA3, GANAB, DOK1, HIC2, SMARCB1, RANGAP1, HPSE, ESF1, TANC2, PSTPIP2,
PTBP1, DSG1, ESYT1, CTNNA1, H1-4, EGFR, APOB, TIAL1, APEX1, FASTKD2, SRP54, RBBP7, EEF1G, CHD4, KIF2A, TRUB1, LAD1, SLTM, CKAP4, DENND5A, PRDX4, VPS33A, HYOU1, DNAJA1, NOLC1,
DYNLL1, CIZ1, EIF3D, TUBA4A, PSMA2, RPS15, MRPS35, CCT8, EXOSC3, HNRNPC, PTRH2, LSM14A, POLR1G, KIF27, F8, POP1, BCL7C, TMC1, G3BP2, KRT6C, ANKFY1, AICDA, KDM1A, CLASP1, TBK1,
MRPS11, EIF3E, ATIC, HIRA, PRMT5, FCF1, KRT77, SMU1, DECR2, DDX55, TSN, RBM17, RPS9, MRPL22, NOM1, H2BC12, DCD, TIMM50, FUBP1, ZBTB7C, KRT73, BUD13, PRDX3, CAND1, HS2ST1,
YY1, KRT16, FAM91A1, MGMT, CTCF, NUCLEOLIN, POLR3A, CAVIN3, H2BC18, NFIC, UBE2L3, AHSA1, XPO1, TXN, KRT13, UBE2S, PRKAR2A, NIPBL, PUM3, ALKBH5, SLC3A2, MPHOSPH10, TECR, MAPK14, WDR11,
MRPL12, ESRP2, ACIN1, DICER1, PSMC1, INTS6, UTP14A, PRKAA1, ACOX1, INTS13, RPS19BP1, CAMSAP3, ASF1B, POLRMT, MTDH, NOA1, ZC3H18, CCNA2, HIP1R, SCFD1, HNRNPUL1, HSD17B10, TTN, FANCI, TRMT2A,
PFN2, ITGB4, TSLIG3C, RPL18, AQR, STRAP, PSMD2, SERPINB12, EIF2S3, PIM1, POP4, MYO1B, EDC4, FER, GSK3B, TUBB2A, KPNA1, SUPT16H, POLR2E, TRRAP, MAP1LC3A, NUDT1, CAVIN1, RPS6KA3, HSPD1,
KMT2D, RBM45, FYTTD1, DARS1, CHD3, EXOSC9, SRSF7, DDRGK1, HLTF, PDF, OXSR1, TUBB, NIP7, SPTAN1, AP3B1, A1CF, NELL1, EEF1A1P5, RPL36, HDAC6, CKAP5, BID, MRPS26, MAD1L1, KRT5,
SLC25A5, SOX15, CDC16, RO60, EXOC7, MRPL48, DCTN1, PDHB, BZW2, NEK9, RFC4, CDC27, MGME1, DHX36, PLOD3, NBN, TAF9, DHX9, PRKCA, OAT, CSTF2, TAF12, ADNP, EPB41L5, RACK1,
MRPS2, UBL4A, CCT4, KRT17, GOLGB1, MTREX, TP53BP1, AFG2A, GPS2, KRT27, DYNC1I2, SRSF1, NUFIP2, LGALS3BP, XPO7, TIPARP, GRB2, ATXN2L, BZW1, EIF4A3, RPS4X, SF3B5, RUVBL1, PUM1, ADD3,
IRS4, RTRAF, RCC2, PLEC, RPL35A, LSM14B, FAM120A, PPP3CB, PRPF38B, LGMN, STIP1, NF1, SNRNP40, PSMC4, EBNA1BP2, DPF2, LIN7C, RNF2, NARS1, TARS2, HLA-B, KRT31, DDX41, EIF3B, UMPS,
POP5, SRP14, FUBP3, RPL10A, DDX42, PRKAB2, TUBGCP2, KRT2, DECR1, MARVELD2, AURKB, HDAC2, IQGAP2, NR2F6, PWP1, PARP4, U2SURP, FLNA, GTF3C1, SUSD1, GTF3C3, LMNB2, EPB41L3, CCDC59, CUL1,
HSD17B8, KRT10, PCBP2, HADHB, FTO, BAG4, EIF3C, H2BC13, TRMT112, TTK, STK3, DDX46, EXOSC2, SMN2, EIF5B, NUP214, PKM, PPIL4, WDR43, PKP1, RANBP6, UTP18, MYBBP1A, UBC, ACTR2,
PRPF3, RPL5, NUP107, NOP53, DISC1, POLR2H, MARCKS, TDRD5, SRSF4, HMGB2, KBTBD6, PDXK, RBM4, DIS3, DOCK2, NME1, NUSAP1, LRRC1, RPL13, CSTF1, AGO1, PUM2, ATAD3A, RPL7L1, MAGEE2,
PDCD6IP, CFL1, TPR, EEF1A2, RTCA, UBA5, NCAPD3, PRDX6, H2AC7, STK24, ZC3H14, AKAP8, GNL2, TRIM45, KPNA2, SMARCA5, NOC2L, HSPA2, PKP2, AHCY, TMED10, TUBA1C, RBM19, DSC2, MRPS18C,
CKB, CDC23, LDLRAP1, H2BC3, IGHG2, NR2C2, IGKV1-5, SFN, RAB15, VTN, RPS2, DCP2, LIMS1, HSPA6, LSM2, KPNA6, C18orf32, EXOSC4, PFN1, SRPX, NUDT21, SLC25A13, HBS1L, ARFGEF2, TGM3,
ERCC6L, EIF3G, NXF1, MRPL15, HELLS, PRP4K, FAF1, SUMO1, TLN1, DHCR24, SF3A3, HSPA7, PABPN1, IGF2BP2, API5, RECQL, HSPB1, PRPF4, MARK1, MAP2K7, RPL38, HP1BP3, PARP1, SIPA1L1, CLTCL1,
GEMIN5, ERBB2, METTL13, RAB3GAP2, LUC7L, RBMX, FGFBP1, PSMD1, SEH1L, ANXA7, RPL21, GATAD2B, CDK2AP1, TBL1XR1, IGHM, ATP5PB, PAXIP1, PAK4, RPL10, COXFA4, DTX3L, SCRIB, ATG4B, DUT, LSM7,
ALDH3A2, MRPS9, EIF3A, CCNB1, PES1, RPL35, YWHAG, CSTA, MATR3, CYP4Z2P, ATP1A2, EML4, DDX19B, H1-10, ACOT9, SEPTIN7, DHX8, DNAJB1, DYNC1LI2, YWHAQ, HNRNPK, PTPRD, IARS1, RAD18, CPSF7,
RPS17, RAE1, HLA-A, PKP3, DYNC1H1, TPI1, EIF3L, COPG2, BCAS2, ACAT1, PLRG1, ILF2, PABPC4, PPP2R2B, GTF3C2, DDB2, CELF1, SUPT5H, SEC24C, MRPS28, RPL12, NUP155, NFKB1, GPKOW, RPS12,
SLK, UFL1, MOGS, CDC73, WDR18, SNRPD2, RPL3, SEC31B, ESYT2, PHF5A, PATZ1, SSR4, SMARCC2, SRP68, PAIP2, MRPS22, MRPS12, SRPRB, MYCBP2, ARGLU1, MPG, TFG, RPL27, PELP1, AZI2,
NELFB, PPM1D, BCAP31, KRT15, CWF19L1, HNRNPD, PRKAG1, EHMT1, EEF1E1, ALDH1B1, EPS8L2, DNAJC13, NIPSNAP1, FLNB, IQSEC1, ARAP1, RACGAP1, ZRANB2, ATP1A1, MYH9, AAK1, BUB1, HPRT1, HSPA1B, GFPT1,
IGF2BP1, HNRNPA0, NUDT16L1, SERPINB2, DHRS2, HRNR, LRPPRC, KEAP1, PAK1, POLR2C, RPS10, SF3B2, RNPS1, RPS29, MRPS31, IRGQ, PCBP1, NOC3L, NOP56, TMOD3, ATP5F1A, GNAS, CHTOP, SERPINB4, SGPL1,
RRP1, FOXK2, RPL13A, AGO2, SNUPN, ZCCHC8, MAP2K2, RUVBL2, PRKCD, CMYA5, SREK1, MTFMT, RPL37, PLK1, PHB2, HNRNPR, MAP3K11, DIDO1, PSMA6, RPL34, FASN, DOCK1, PCBP3, DDX51, RSL1D1,
ATG16L1, PEG3, POLD1, CDC5L, GSDME, DAP3, PIK3CB, CHD1L, TRIM41, ZC3H4, HSPA5, MLKL, PPP2R1A, CELF2, SND1, INTS3, CCT2, NUDC, KRT75, FAR1, AIMP2, ATR, GTF3C5, SAFB2, GPRC5A,
CAMKK2, ELF2, GYG1, RRS1, VPS13A, PRKCZ, HTATSF1, ELP1, POLE, H2AC13, DYRK1B, HNRNPAB, MAP1S, SRPRA, POFUT2, UBAP2L, SIK3, TBC1D2B, HUWE1, STK4, CBR3, PRKAG2, NOB1, GMPPA, KRT18,
TRIM29, RFC5, BRD2, NCAPG, VPS51, RPS6KB2, RPS4Y1, H2AC19, SNRNP200, SFPQ, RCC1, EIF4H, LARP1, SURF4, WDR45B, QARS, ARFIP1, MARK4, LONP1, PHGDH, TAOK1, DNM2, GTF2B, PDIA3, XPO5,
FARSB, IPO9, NBR1, BMP2K, HSPA9, SIK2, KIF4A, S100A11, IFRD1, BRD7, AUH, NUP37, XRCC1, CBS, NISCH, RBM34, CHERP, RAB11FIP5, FARP1, HSP90AB1, PCNT, PARVB, SLC27A2, MTHFD1, EXOC3,
MRPL11, KNL1, PBRM1, CHD8, RING1, DSG4, CAT, LARP4, ZCCHC3, STBD1, PARN, WDR62, DOCK8, RASSF1, PRPF31, GLA, EXOC4, FTSJ3, NOC4L, DNAJC7, PYCR3, SNRPB2, UBE2M, HSPA4, DOCK5,
MCM2, S100A10, LZTS2, NCAPD2, GTPBP1, RBM39, DDX3Y, DDX20, ASCC3, MAZ, CAPG, PSMC6, STT3B, TNPO1, SUPV3L1, SPATS2L, DENND3, ABCF1, RPS16, PCF11, CPSF6, THAP1, RPA2, MAP1B, EIF4G2,
P4HB, EIF3K, SNX2, MET, DCXR, HNRNPH1, QKI, ARF1, AGL, DHX58, ATP5F1C, UNC80, DSP, PSMC2, GYS1, AGO3, RCBTB1, LAMA5, SPRR1A, THOC6, CILK1, KANSL1, RPL22, DNAJC9, CALR,
CPSF4, WDR33, RPS26P11, SNRNP27, CDK1, MRPL18, MPO, RIOK1, RRBP1, RBMXL2, DMAP1, RPL14, TFAM, CTTN, RPN1, GABARAPL2, CPT1A, NCBP1, ACTL6A, NAT10, GMDS, GTF2E1, RPS6, RPL24, ANAPC2,
HMGB3, ZFR, ATP6V1G2, FARSA, H1-5, THOC1, TRIP12, RPL23, TRAP1, DUS3L, H1-1, YTHDF2, ENO1, INTS12, RRP12, RNF130, NARS2, NIBAN2, UPF3B, RPS21, RPS5, STAT3, TTC7A, ZC3HAV1, MYO15B,
MTAP, GNB3, APBB1IP, MRPS16, EXOSC6, HSP90AB2P, PTCD3, CSDE1, SERPINB13, PRKRA, SEC24B, ATP2A2, PUF60, PRKAA2, TNFAIP2, SF3B1, TFPI, RDX, TXLNA, SNRNP70, HSPA8, UBE2Q1, BUB1B, HNRNPF, PUS7L,
POLR2A, KRT71, SSBP1, SAMHD1, CCT5, GEMIN4, RPS28, ATP5F1D, HADHA, RPS26, SRSF6, LARP1B, PRPF6, HSPE1, HMGB1, MBD3, SMC3, SNX12, NR2F2, SHC1, RBBP5, SMARCC1, DLAT, ANXA4, TJP2,
HAUS7, KRT9, YLPM1, TSR2, CLINT1, CWC15, IGF2BP3, ALDH9A1, YTHDF1, TUBA1B, RFC2, TANK, SDHB, ETV6, MRPL9, SNRPE, BMI1, MICU1, USP10, YEATS4, PELO, CTNNA2, MACF1, FIP1L1, ORC2,
RPL28, MVP, S100A9, SYNCRIP, TCP1, RPP38, PATL1, PLCD3, ARCN1, NCAPH, MRE11, EXOSC5, SMCHD1, EXOSC1, SHOC2, U2AF1, SNRPB, ASPH, TUBA3C, NCOR2, HNRNPA2B1, MTPN, ANLN, LSG1, TUT4,
TOP1, SRP9, EIF4E, ARMC8, TRA2A, PGD, MCM6, HNRNPUL2, PPP2CA, UNC13D, EZR, AP2A2, PUS1, XRCC6, GVINP1, SSB, CDC20, PGAM2, MED1, HEBP1, PTBP3, GTPBP10, EIF2B4, MTHFD1L, PCNA,
DYNC1LI1, NUP153, GSTP1, MED12, MAP1A, FEN1, H2BC5, PIK3R4, RPL6, RANBP2, CTNNB1, ATP2B4, GCN1, BAZ1A, HEXIM2, AZGP1, PEG10, COL17A1, TNK2, BCL2L2-PABPN1, GOLGA2, SF3B4, BUB3, RPN2, ULK3,
RBM4B, RPTN, RPS8, ASF1A, CAD, H2AJ, MAP7, LYAR, PRH2, TMPO, PRDX2, LRRC59, SNRPD3, GABARAP, POLG2, ERG, POLD3, HSP90B1, HARS1, ZNF638, MIF, MAT2A, DDX1, H2AC12, CMAS,
CNOT3, MRPL40, ZC2HC1A, POLDIP3, USP39, SEC23A, ERI1, MDH2, GEMIN6, COPB2, BRD8, SERBP1, HSPA12A, EXOC1, ADD1, RPS19, RPL4, THBS1, GNA14, SACK1H, EIF5A2, RPS23, NIF3L1, SRSF5, RPL15,
NFATC2IP, HSP90AA2P, GRB7, CPSF1, DDX23, GABARAPL1, RPUSD2, EIF2S2, FHOD1, HKDC1, ALDOC, RAD50, DDX17, FOXK1, VASP, RPL32, KCTD17, MAP2K3, COL8A1, MAP2K4, HSPA4L, PSMC5, SEC23B, THUMPD1, COBLL1,
CHLSN, CNOT12, LDHB, DBR1, ERH, ARF4, RPS24, EEF1D, PECR, FYCO1, TWF1, ORC3, PSMC3, GULP1, YBX1, CSTF3, HNRNPM, GM2A, PSPC1, SNRPA, PDLIM7, GUF1, DEPDC7, AAMP, KRT80,
LRRC15, KCNH2, GTF2E2, TMEM214, HSP90AA1, DIAPH3, ACTB, NOP9, ZNF346, DDX24, NELFA, GNL3, PIK3R3, LDHA, SDAD1, LSM3, BTAF1, SPR, RBM28, TMEM160, NUP205, COMT, ATG4A, NSUN4, MORF4L2,
ACTR1A, ARHGEF6, KRT14, RPL18A, TSG101, SF3B3, CLP1, HNRNPA3, WRNIP1, EMG1, RXRB, SPTBN1, SERAC1, CCDC124, SNAPC4, ROCK2, ATP5MG, PLS3, CALML5, HSCB, FMR1, CHTF18, TRMT6, LTV1, HACD3,
CAMK2D, ST6GAL2, YWHAZ, SIN3A, H2AC1, XRCC5, PRKCI, TEFM, NUMA1, ILK, POLR3C, POLR3D, MSH3, EHD1, ATP5PD, ACOT8, LUC7L3, CALD1, HNRNPL, DDX50, PPP1CA, SRP72, CRYBG1, CFAP410, PNN,
RBM26, FLCN, NCOA5, AHNAK, ZNF185, UTP23, CARM1, NACA, PRRC2C, DIAPH1, NOP2, PBXIP1, RPL7A, VPS33B, NFKB2, POLR2D, PGK1, INTS8, RAB39A, PRPF19, EPDR1, S100A8, TUBA3E, RAB7A, CCT7,
SQSTM1, TSLIG3A, NUP88, RASSF5, YARS2, BPIFC, FERMT1, POLD2, RBM15B, RPS18, MRPS15, NME2, SYMPK, PACS1, KRT76, AP2B1, H2AC25, YTHDC2, KCNAB2, DDX39A, AURKA, DDB1, PPP1R10, CAPZA1, IKBKE,
LYN, RBM14, YBX3, RNF32-DT, SCAF4, ANXA2, EHHADH, PDIA6, PSME3, DDOST, LRWD1, LIG3, AIMP1, POLR3E, UBE2A, XTBD1, TRIM21, EXOSC10, SETX, RBM42, EEF2, ACADM, CUL3, CYP2C8, GAR1,
NAP1L1, NEK1, DLST, C1QBP, LIMA1, DCTN2, SMARCA2, ALG3, STAG1, EPB41L2, KIF2C, NUF2, DDX27, SERPINH1, CPNE3, PNKP, H2BC12L, DDX18, CNOT10, ACTN4, KRT3, EIF6, RPL26L1, TOLLIP, HSPH1,
TAF15, ATG3, VIM, SLC7A5, MRPS27, KRT82, GFAP, PNO1, SCAF8, PTBP2, SNTB2, MICU2, VSIG8, POLR1A, KPNB1, NUP93, LRRC40, H1-3, MAPK8, DHX15, BUD31, SLC1A3, H2AZ2, DNAH1, ERCC1,
PSMA7, NPM1, PPA1, BLM, BRD4, KRT6A, POLR1C, NKRF, MCM5, RPF2, CHCHD1, CCNT1, SRSF9, NSUN5, AP2M1, RBM7, COPS3, TBC1D15, CNOT1, TOX4, HNRNPDL, NELFE, MAGT1, MTA3, KYAT3,
TRMT1L, METTL17, KTI12, ATP5PO, PHLDA1, KIF21A, KRT33B, BCKDHA, METTL16, CSNK2B, MORF4L1, WDR6, BEND5, GPC6, TGM1, SMARCAD1, TUFM, COPG1, SET, APOBEC3B, RPS3, KCTD12, HNRNPCL1, MCM7, MCM3,
TARBP2, ANO5, TSLIG2, GUCY2F, KRT1, EIF3H, XAB2, ARID1A, SRRT, PABPC1, MARK3, PRDX1, RFC3, LRRC47, SRSF3, NAA38, DIS3L2, SF3A2, DDR1, PCBD1, IQCB1, SRP19, EXOSC8, CDH1, RPSA,
DRG1, THRAP3, MELK, CLTC, SEPTIN9, PSMD12, EIF3I, TUBB3, DSC1, MOCS3, UHRF1, RCOR1, PPIA, DTYMK, H2AC4, DPY30, RFC1, CDK9, H1-2, MRPL41, SYNE1, PFKP, BABAM1, RNF17, EIF2AK2,
METTL1, RPLP1, LIN28B, RPL8, EXOSC7, PDPK1, SRRM1, PUS7, DNAAF4, IK, ALB, AIFM1, PRPF40A, LARP7, FN1, HSPA1L, H2BC26, MAP4, TRA2B, FLG2, KHDRBS1, ANXA11, RPS27, RPA1, YWHAB,
MLH1, PPP2R1B, KRT4, NCOR1, LLGL1, TBL2, DDX54, NEDD4, TUBGCP3, UPF2, CSE1L, SIRT7, EIF3M, KRT8, HSDL2, CTSD, MRPS17, TUBGCP4, SENP3, PAICS, CIRBP, GMPS, ATM, GRWD1, SMC2,
EPPK1, THOC2, ALDH2, TPX2, NRG1, GPI, DDX28, SLC25A6, CALCOCO2, CLIC1, PIK3R1, GAK, STAB1, AFG2B, MYO1C, FLNC, H3-3A, RPL17, FANCD2, RTCB, MAP7D1, PFKM, CHEK1, TRIP13, SHROOM3,
EPRS1, KRT78, NQO2, DKC1, SUB1, EIF4G1, DHX16, MRPS7, RPS4Y2, SUMO3, IMPDH2, WWOX, YWHAE, EEA1, RPL37A, DDX47, ME2, RPL10L, SMARCD1, YAE1, VARS2, AP2S1, CAPZB, HSD17B4, CAMK2G,
HNRNPU, UCHL5, MOV10, UBE2N, CENPV, TAGLN2, ENO2, ILF3, KRT19, RBM12, ZFP91, SMARCA4, PRPF39, ALYREF, AGBL1, SEC61A1, LIN7A, CNBP, TNRC6B, U2AF2, PEBP1, H2BC17, COPS5, MIOS, SNW1,
RPS25, EEF1A1, SRSF10, GTF2I, USP7, RPS3A, TJP1, MED12L, PSMB5, CPSF2, AP2A1, PPIG
